Organism: Mus musculus
Source: miEAA, TransmiR Transcription factors precursor

microRNAs (19):
- mmu-mir-106b
- mmu-mir-23b
- mmu-mir-429
- mmu-mir-503
- mmu-mir-19b-1
- mmu-mir-92a-1
- mmu-mir-17
- mmu-mir-93
- mmu-mir-200c
- mmu-mir-15b
- mmu-mir-200b
- mmu-mir-141
- mmu-mir-423
- mmu-mir-25
- mmu-mir-335
- mmu-mir-18a
- mmu-mir-19a
- mmu-mir-20a
- mmu-mir-200a

microRNA set: Pitx2
